Organism: Mus musculus
Source: MSigDB 2026.2.Mm, Mammalian Phenotype Ontology

Members (6):
- Bmp4 (bone morphogenetic protein 4)
- Mad2l2 (MAD2 mitotic arrest deficient-like 2)
- Smad1 (SMAD family member 1)
- Bmp8b (bone morphogenetic protein 8b)
- Prdm1 (PR domain containing 1, with ZNF domain)
- Kitl (kit ligand)

Gene list: MP_ABSENT_PRIMORDIAL_GERM_CELLS
absence of a mesodermally-derived, most primitive undifferentiated sex cell, that originates in the allantois and migrates through the hindgut and into the gonadal ridge
Exact source: MP:0008393
